microcephaly and chorioretinopathy 1
Danio rerio, Alliance of Genome Resources disease annotations

A syndrome that is characterized by delayed psychomotor development and visual impairment, often accompanied by short stature and has material basis in homozygous or compound heterozygous mutation in the TUBGCP6 gene.

Identifier: DOID:0080105
Synonyms: MCCRP1; MICROCEPHALY AND CHORIORETINOPATHY, AUTOSOMAL RECESSIVE, 1; microcephaly and chorioretinopathy with or without mental retardation; Microcephaly and Chorioretinopathy with or without Mental Retardation, Autosomal Recessive; microcephaly with chorioretinopathy, autosomal recessive; TUBGCP6-RELATED CONDITION
Parent terms: is a autosomal recessive disease; is a Microcephaly and Chorioretinopathy
Evidence codes: IEA electronic annotation

Associated genes (1):
- tubgcp6 (tubulin gamma complex component 6): implicated via orthology, IEA based on TUBGCP6 (Hsa)
